GO term: septation initiation signaling
Species: Candidozyma auris
Database: Gene Ontology annotations
Description: The series of molecular signals, mediated by the small GTPase Ras, that results in the initiation of contraction of the contractile ring, at the beginning of cytokinesis and cell division by septum formation. The pathway coordinates chromosome segregation with mitotic exit and cytokinesis.
Identifier: GO:0031028
Synonyms: septation initiation network; septation initiation signalling; SIN
Parent terms: is a small GTPase-mediated signal transduction
Aspect: biological process
Evidence codes: IEA electronic annotation

Genes annotated directly: acts upstream of or within, IEA (5):
- B9J08_002829
- B9J08_004757
- B9J08_000549
- B9J08_002487
- B9J08_004955
